# GOBP_GLAND_DEVELOPMENT

Organism: Mus musculus
Source: MSigDB 2026.2.Mm, GO biological process

gland development

Members (548):
Wnt3a, Ugt1a1, Cacnb4, Pkd1, Lats1, Cdo1, Hoxd13, Btbd7, Ctc1, Lmo4, Ucp2, Pnpt1, Hes1, Igfbp5, Cckbr, Hnf1a, Foxb1, Gata3, Brca2, Nrg3, Lama1, Gata6, Cdkn1c, Cp, Map2k1,
Abl1, Prox1, Drd2, Npc1, Aprt, Nphp3, Runx1, Pten, Sfrp1, Rhbdd3, Il10, Mafb, Lbh, Acat1, E2f8, Aldh1a2, Ggt1, Fgf3, Irf6, Slco1a6, Hoxa9, Abcg2, Prl3d2, Ccl2, Gdf7,
Ash1l, Nr0b1, Iqgap3, Rtn4, Zfp157, Tbx19, Slco1b2, Etv5, Rela, Six1, Armc5, Serpinf1, Ddr1, Plxna1, Lrp6, Mdk, Hmga2, Uprt, Vwf, Mst1, Wnt4, Frs2, Crhr1, Igf1, Cul3,
Prl, Pax3, Nodal, Ascl1, Sod2, Nfib, Fadd, Foxi3, Hoxb3, Pitx2, Egf, Nr5a2, Tgfb3, Bmp4, Cebpb, Smad2, Itga2, Raf1, Apoa1, Gsdma3, Rxfp1, Gstk1, Arhgap35, Tbx3, Med1,
Prl2c2, Ass1, Egfr, Sox2, Stat5b, Cdk5rap3, Bax, Map2k2, Pdx1, Cbx7, Insr, Sulf2, Wnt11, Tgfbr1, Apc, Csf1, Ncoa3, Tgfa, Prl7a2, Zmpste24, Pou1f1, Zbtb1, Dkk3, Fgfr1, Man2a1,
Ly6e, Vegfa, Ahr, Trp63, Pck2, Id4, Rplp0, Serpinb5, Rpl32, Onecut1, Ugt1a7c, Hnf1b, Scrib, Esr2, Slc22a4, Asl, Ntn4, Gli1, Cga, Gli3, Ripk3, Isl1, Gak, Slc7a5, Tet2,
Hpcal1, Ephb3, Kalrn, Gpat4, Plag1, Ephx1, Cela1, Nme1, Perp, Edar, Atg7, Esr1, Irs2, Prkcsh, Clcn2, Smo, Cited2, Ugt1a2, Foxe1, Esrp1, Srp54a, Ext1, Csnk2a1, Nfatc3, Cldn1,
Pcna, Eif2ak3, Tbx1, Tnfsf11, Nrp1, B4galt1, Prl7a1, Braf, Crkl, Ar, Foxa1, Otc, Slit2, Naglu, Vtn, Arf6, Pdgfb, Carmil2, Prl2c5, Prl2c1, Neurl1a, Epha2, Ctnnd1, Errfi1, Itpr1,
Nfkb1, Atp2b2, Twsg1, Ptcd2, Stat5a, Lhx3, Ppdpf, Acadm, Tubb1, Cpt1a, Scd1, Socs2, Agap2, Eda, Zic3, Arv1, Ezh2, Rps15, Ezh1, Tcf21, Ada, Pkd2, Atm, Hmox1, Mapk1,
Cebpg, Tnfrsf11a, Proc, Tfcp2l1, Fgf8, Ugt1a6a, Prl8a9, Ccdc40, Bcl2l11, Icmt, Sox10, Rpgrip1l, Fgf7, Wnt2, Upb1, Pou3f2, Gsx1, Deaf1, Ccdc92, Arhgap5, Pbx1, E2f7, Msn, Kdm5b, Igf2r,
Rap1a, Rb1cc1, Duox2, Ntn1, Car3, Ccnb2, Crh, Mrtfb, Tat, Hoxa5, Sp1, Notch4, Foxf1, Elf3, Psen1, Mpst, Tg, Frzb, Pax6, Bcl2, Smad3, Hrh2, Chuk, Cad, Cyp11b2,
Polb, Aurka, Dbp, Lama5, Hmgcs2, Stat6, Tnf, Ccnd1, Igf1r, Muc19, Bmp7, Acer1, Gm16364, Pck1, Cd44, Hoxb13, Aldh1a3, Hoxd9, Prl3d1, Sco1, Cyp19a1, Foxn1, Arid5b, Nkx3-1, Smarca4,
Slc46a2, Prox2, Fem1b, Cfc1, Onecut2, Gfer, Cd2ap, Jarid2, Hmga1, Edn1, Prdx2, Prl8a6, Dnaaf1, Gli2, Fasn, Smad4, Areg, Foxm1, Etv4, Ugt1a9, Ascl3, Robo1, mt-Co2, Hoxd3, Tcf7l2,
Igf2, Fgf2, Rreb1, Nr5a1, Usf2, Wdr77, Cav1, Rarg, Wnt5a, Upf2, Pdgfrb, Csmd1, Lsr, Plaur, Ptch1, Aacs, Hoxa13, Zfp703, Ppara, Six4, Insm1, Serpine2, Mad1l1, Foxh1, Bmp2,
Hlx, Phb2, Orai1, Ift88, Foxa3, Prl2c3, Hoxa11, Cobl, Fgf10, Atf2, Hipk2, Hmbs, Ccdc39, Cst3, Six3, Reg1, Cav3, Cyp1a1, Nr3c1, Esrp2, Adrm1, Klf1, Cps1, Aire, Zdhhc21,
Tgfbr3, Sox3, Tyr, Smarcc1, Tgm2, Lef1, Sp3, Sema3c, Notch2, Foxc1, Shh, Ihh, Prl6a1, Pgr, Mir30a, Irs1, Rara, Src, Ptf1a, Zbtb7b, Kdm1a, Snai2, Btrc, Srf, Erbb4,
Nherf1, Met, Xdh, Fa2h, Fkbp4, Jak2, Pax8, Cdkn1b, Slc29a1, Myb, Sox9, Zfas1, Hk2, Il6, Afap1, Prl8a8, Wnt3, Hgf, Wnt10a, Hoxb9, Slc6a3, Rxra, Atf7, Nkx2-3, Tgfb2,
Pitx1, Psap, Prl5a1, Wt1, Slc22a5, Serpina10, Prl2b1, Tspo, Ctnnb1, Csn3, Baat, Prl7c1, Lipa, Prkdc, Pml, Stk11, Krt76, Rcbtb2, Sema3a, Hhex, Stra6, Csn1s1, Prl4a1, Prl7d1, Bsx,
Hoxa10, Prop1, Atp2c2, Tph1, Gja1, Sulf1, Thra, Pthlh, Ccl11, Prl7b1, Elf5, Pik3ca, Ikzf1, Fabp1, Ghrhr, Pdgfra, Prl3c1, Wls, Notch1, Gata2, Pax1, Ncoa1, Hp, Capn1, Rag1,
Tnc, Tgfbr2, Bcl11b, Ahdc1, Dag1, Tbx2, Cyp7b1, Ugt1a6b, Inhbb, Eaf2, Mmp2, Sostdc1, Elk1, Srsf5, Pcsk9, Ctns, Vdr, Psen2, Nog, Msx2, Atp7b, Wnt1, Oxtr, Cadm1, Ghrh,
Nkx2-1, Xbp1, Prl2a1, Fgfr2, Id2, Edaradd, Nkx2-5, Tfap2c, Ube3a, Creb1, Asxl1, Hoxa3, Cebpa, Hesx1, Lrp5, Mapk3, Tgfb1, Rbpj, Pygo2, Otp, Csn2, Taf10, Hspa12a, Pdgfa, Prlr,
Plxnd1, Cdh1, Nf1, Msx1, Fbxo30, Cdkn2a, Bmpr1a, Ugt1a8, Hand2, Jun, Hif1a, Oas2, Rap1gap, Coa5, Slc12a2, Gpx1, Ednra, Sec63, Prl3b1, Igsf3, Rln1, Gcm2, Mesp1

Exact source: GO:0048732
